Gene list: HTLV-1 associated myelopathy/tropical spastic paraparesis
Species: Homo sapiens
Database: Enrichr library Rare Diseases AutoRIF Gene Lists
Set type: genes associated with a disease
Resource: https://amp.pharm.mssm.edu/geneshot/

Genes (136):
CXCL12, CXCL10, MYC, CCR6, PXN, CD27, RELB, MIP, SEMA4D, OLAH, C3, FASLG, IRF3, STAT3, CDC42, ABR, IL15RA, GZMB, CD14, CCR4, CD2, MKI67, NFKB1, TAX1BP1, CDK2,
CCL11, CD40, C5, MT4, CDKN2A, CASP3, ZAP70, IL17C, LPA, SLC2A1, GATA3, IKBKB, CCL5, CDK4, SSB, TNFRSF18, HLA-C, IL2RA, MARS1, JAK1, GAN, C2, PML, CD274, CCL2,
VCAM1, HLA-B, RHO, NOG, CD7, KIT, CXCL8, TIGIT, HAVCR2, FOS, APP, IL15, SOCS1, CD34, PRF1, FKBP4, TG, PRX, COIL, IL10, STS, PLXNB1, REL, UBC, CD80,
CD86, HLA-A, TNF, CD83, JAK3, KLRK1, HNRNPA2B1, HLA-DRB1, MOS, MED6, CD38, PDC, CXCR3, HBZ, TAT, APCS, CCR5, DR1, LCK, CPM, PRDX1, CDKN1A, MBP, BAD, SP1,
CIC, STAT1, FOXP3, PDCD1, MAL, RELA, CD4, CTLA4, CCL3, IL17A, IL12RB2, CD1A, CD69, CDK6, CD19, C6, PRKN, ICAM1, GFAP, PIP, NES, HNRNPA1, CX3CR1, ABCC1, PTH,
FAS, CXCR4, C7, PCNA, MSC, LTB, AQP4, PTMS, TNFRSF4, CXCL9, CD28
